microRNA set: ALG8
Species: Homo sapiens
Database: miEAA, miRTarBase mature

microRNAs (14):
- hsa-miR-1972
- hsa-miR-3180-5p
- hsa-miR-3689d
- hsa-miR-488-3p
- hsa-miR-5008-5p
- hsa-miR-520a-5p
- hsa-miR-525-5p
- hsa-miR-5681a
- hsa-miR-665
- hsa-miR-6730-5p
- hsa-miR-6851-5p
- hsa-miR-7854-3p
- hsa-miR-874-5p
- hsa-miR-98-5p
